Organism: Xenopus laevis
Source: Alliance of Genome Resources disease annotations
Evidence codes: IEA electronic annotation

Associated genes (27):
- bap1.L (BRCA1 associated deubiquitinase 1 L homeolog): implicated via orthology, IEA based on BAP1 (Hsa)
- bap1.S (BRCA1 associated deubiquitinase 1 S homeolog): implicated via orthology, IEA based on BAP1 (Hsa)
- crnkl1.S (crooked neck pre-mRNA splicing factor 1 S homeolog): implicated via orthology, IEA based on CRNKL1 (Hsa)
- ctcf.L (CCCTC-binding factor L homeolog): implicated via orthology, IEA based on CTCF (Hsa)
- ctcf.S (CCCTC-binding factor S homeolog): implicated via orthology, IEA based on CTCF (Hsa)
- ctla4.L (cytotoxic T-lymphocyte associated protein 4 L homeolog): implicated via orthology, IEA based on CTLA4 (Hsa)
- ctla4.S (cytotoxic T-lymphocyte associated protein 4 S homeolog): implicated via orthology, IEA based on CTLA4 (Hsa)
- oca2.L (oculocutaneous albinism II L homeolog): implicated via orthology, IEA based on OCA2 (Hsa)
- ogg1.L (8-oxoguanine DNA glycosylase L homeolog): marker via orthology, IEA based on OGG1 (Hsa)
- ptch1.L (patched 1 L homeolog): implicated via orthology, IEA based on PTCH1 (Hsa) | marker via orthology, IEA based on PTCH1 (Hsa)
- ptch1.S (patched 1 S homeolog): implicated via orthology, IEA based on PTCH1 (Hsa) | marker via orthology, IEA based on PTCH1 (Hsa)
- ptch2.L (patched 2 L homeolog): implicated via orthology, IEA based on PTCH2 (Hsa)
- ptch2.S (patched 2 S homeolog): implicated via orthology, IEA based on PTCH2 (Hsa)
- rasa1.L (RAS p21 protein activator (GTPase activating protein) 1 L homeolog): implicated via orthology, IEA based on RASA1 (Hsa)
- rasa1.S (RAS p21 protein activator (GTPase activating protein) 1 S homeolog): implicated via orthology, IEA based on RASA1 (Hsa)
- rpe65.L (retinal pigment epithelium-specific protein 65kDa L homeolog): marker via orthology, IEA based on RPE65 (Hsa)
- rpe65.S (retinal pigment epithelium-specific protein 65kDa S homeolog): marker via orthology, IEA based on RPE65 (Hsa)
- shh.L (sonic hedgehog L homeolog): implicated via orthology, IEA based on SHH (Hsa)
- shh.S (sonic hedgehog S homeolog): implicated via orthology, IEA based on SHH (Hsa)
- smo.L (smoothened, frizzled class receptor L homeolog): implicated via orthology, IEA based on SMO (Hsa) | marker via orthology, IEA based on SMO (Hsa)
- smo.S (smoothened, frizzled class receptor S homeolog): marker via orthology, IEA based on SMO (Hsa) | implicated via orthology, IEA based on SMO (Hsa)
- tp53.L (tumor protein p53 L homeolog): marker via orthology, IEA based on TP53 (Hsa)
- tp53.S (tumor protein p53 S homeolog): marker via orthology, IEA based on TP53 (Hsa)
- vdr.L (vitamin D receptor L homeolog): marker via orthology, IEA based on VDR (Hsa)
- vdr.S (vitamin D receptor S homeolog): marker via orthology, IEA based on VDR (Hsa)
- xrcc5.L (X-ray repair complementing defective repair in Chinese hamster cells 5 L homeolog): marker via orthology, IEA based on XRCC5 (Hsa)
- xrcc6.L (X-ray repair complementing defective repair in Chinese hamster cells 6 L homeolog): marker via orthology, IEA based on XRCC6 (Hsa)

Further genes annotated to more specific terms (4):
- gli1.L (GLI family zinc finger 1 L homeolog)
- sufu.S (SUFU negative regulator of hedgehog signaling S homeolog)
- sufu.L (SUFU negative regulator of hedgehog signaling L homeolog)
- gli1.S (GLI family zinc finger 1 S homeolog)

Disease: basal cell carcinoma
A skin carcinoma affecting basal cells.
Identifier: DOID:2513
Synonyms: Basal Cell Cancer; basal cell cancers; basal cell carcinoma of skin; basal cell carcinomas; basal cell epithelioma; Basal Cell Epitheliomas
Parent terms: is a skin carcinoma; is a Basal Cell Neoplasms
Child terms with annotated genes: basaloid squamous cell carcinoma (2); Multiple Basal Cell Carcinoma (8)
